# Mycobacterium Infections

Organism: Homo sapiens
Source: Comparative Toxicogenomics Database

Marker or mechanism genes (2):
- TNFSF8 (TNF superfamily member 8): PMID 15316035, 18941223
- STAT1 (signal transducer and activator of transcription 1): PMID 11452125

Therapeutic target genes (2):
- TNFRSF8 (TNF receptor superfamily member 8): PMID 15316035
- TNFSF8 (TNF superfamily member 8): PMID 15316035, 18941223

Identifier: MESH:D009164
